# peripartum cardiomyopathy

Organism: Homo sapiens
Source: Alliance of Genome Resources disease annotations
Evidence codes: IEA electronic annotation

A dilated cardiomyopathy that is characterized by a weakness of the heart muscle that begins sometime during the final month of pregnancy through about five months after delivery.

Associated genes (1):
- STAT3 (signal transducer and activator of transcription 3): implicated via orthology, IEA based on Stat3 (Mmu)

Identifier: DOID:9997
Synonyms: antepartum peripartum cardiomyopathy; postpartum peripartum cardiomyopathy
Parent terms: is a dilated cardiomyopathy
